Organism: Homo sapiens
Source: Harmonizome dataset GO Cellular Component Annotations 2015
Set type: cellular component

Genes (90):
AIMP1, AP1AR, AP1G2, AP3S1, APH1B, APP, AQP2, ASTL, ATP7A, AZIN2, BGN, BLOC1S3, BLOC1S5, BLOC1S6, CAV2, CDK16, CHP1, CNST, CPA3, CRISPLD2, DEFA5, DPYSL3, ECPAS, ECRG4, ERG28,
ERP29, EXOC3L1, FGFR3, FGFR4, FGFRL1, FURIN, GALNT15, GOLGA2, GOPC, HCK, IGF2R, IL33, KLHL12, LMAN2L, MYRIP, NPTX1, NRSN1, NRSN2, NTS, OVGP1, PCSK1, PCSK2, PCSK9, PI4K2A, PLEKHF2,
PRG2, RAB11A, RAB14, RAB27A, RAB27B, RAB3D, RAB8A, RAB8B, SCAMP2, SEC31A, SIPA1, SLC2A4, SNAPIN, SORT1, SPG21, SPX, SSPN, STEAP2, STX17, SYT13, SYTL1, SYTL2, SYTL3, SYTL4, SYTL5,
TEX261, TGOLN2, TMED10, TMED9, TMEM168, TMEM187, TOR1A, UNC13D, VANGL2, VGF, YIPF1, YIPF2, YIPF3, YIPF5, YIPF6

Gene list: transport vesicle
Any of the vesicles of the constitutive secretory pathway, which carry cargo from the endoplasmic reticulum to the Golgi, between Golgi cisternae, or to destinations within or outside the cell. (Gene Ontology, GO_0030133)
Link: http://amigo.geneontology.org/amigo/term/GO:0030133
